Organism: Sus scrofa
Source: Gene Ontology annotations
Aspect: cellular component
Evidence codes: IBA biological aspect of ancestor; IEA electronic annotation

Genes annotated directly (6):
- PRAME (PRAME nuclear receptor transcriptional regulator): part of, IBA; IEA
- KLHDC3 (kelch domain containing 3): is active in, IEA
- KLHDC2 (kelch domain containing 2): is active in, IEA
- ARIH1: colocalizes with, IEA
- CUL2 (cullin 2): part of, IBA; IEA
- KLHDC10 (kelch domain containing 10): is active in, IEA

Genes annotated directly: part of, IBA (16):
ZSWIM5, ZYG11A, LOC100737926, ZSWIM8, LOC100517101, A0A286ZRG3, LOC100625127, ZYG11B, ELOB, LOC100737881, A0A287AHD6, LRRC75A, ZSWIM4, A0A8W4F7C7, LOC100517830, ZSWIM6

Genes annotated directly: part of, IEA (11):
A0A8D0P6A0, APPBP2, ASB4, COMMD1, FEM1A, FEM1B, FEM1C, GLMN, LRR1, RBX1, VHL

GO term: Cul2-RING ubiquitin ligase complex
A ubiquitin ligase complex in which a cullin from the Cul2 subfamily and a RING domain protein form the catalytic core; substrate specificity is conferred by an elongin-BC adaptor and a SOCS/BC box protein.
Identifier: GO:0031462
Synonyms: CDL2 complex; CRL2 complex; cullin-RING ligase 2
Parent terms: is a cullin-RING ubiquitin ligase complex
